Set: Stellate_cell
Species: Homo sapiens
Database: Enrichr library Jensen TISSUES
Set type: genes or proteins expressed in a tissue or cell type
Resource: http://tissues.jensenlab.org/

Genes (12):
CD34, PDGFRB, GFAP, IL6, EDN1, CCN2, PVALB, TIMP1, TGFB1, MMP2, TIMP2, CYGB
